GDNF -> HSF1 Signaling
Homo sapiens, Enrichr library Elsevier Pathway Collection

Set type: genes taking part in a curated pathway
Resource: http://www.transgene.ru/disease-pathways/

Genes (29):
MAPK8, MAP2K7, PDPK1, ITPR1, MAP2K2, RAF1, ARTN, GFRA1, AKT1, MAP2K4, VAV2, GDNF, SOS1, PLCG1, RASGRF1, MAP3K1, SRC, RET, HSF1, CDC42, MAPK3, NRTN, GRB2, RASGRP1, MAPK1,
MAP2K1, RAC1, SHC1, GSK3B
